NR4A1 (nuclear receptor subfamily 4 group A member 1)
Homo sapiens, ChEA3 tissue library, lung

Content: genes co-expressed with the factor in samples of this tissue

Co-expressed genes (300):
EGR1, FOSB, ZFP36, KLF4, BTG2, SOCS3, ATF3, JUN, SLC25A25, FOS, EGR2, JUNB, HBEGF, EGR3, ETS2, CSRNP1, RHOB, PIGA, SGK1, NR4A3, TRIB1, BHLHE40, NR4A2, NXF1, NCOA7,
BCL6, MCL1, CBX7, GEM, OTUD1, CACNA2D2, MAN2C1, WSB1, ENTREP1, MYO15B, C11orf96, NFKBIZ, SLC19A2, SELENOP, CH507-42P11.8, DDX3Y, TOB2, MTARC2, ZFP36L1, GABBR1, SHANK3, DLC1, STEAP4, TNS2, IQCN,
PER1, CRY2, TAPT1, TMPRSS2, FOSL2, CALCOCO1, SFTPC, BMP2, TCIM, SFTPA2, SFTPA1, LAMP3, TNS1, HLF, SOCS2, WIF1, UBL3, EFCC1, NPNT, LMTK1, ECHDC2, CGNL1, TP53INP2, SYNPO, ERG,
VEGFA, CEBPD, PLA2G4F, DUOX1, KLF9, CRTAC1, SRSF5, LGI3, ALS2CL, CIRBP, ICAM4, TNXB, ADCY4, KLF6, BCL6B, CD34, STAT6, RBM6, SFTA3, ARAP1, ID4, IL6R, ADAMTS1, RAB11FIP1, TTLL3,
JMJD7-PLA2G4B, NRBP2, ENGASE, SFTPD, IL1R1, AOC3, SLC15A2, CYBRD1, MGP, SNX1, KLKB1, ACADL, TDRD10, ADAMTSL4, ANKRD29, ZMYND15, PPP1R15A, CYYR1, ZBTB4, CCN1, TMT1A, PNPLA7, NEDD9, ABCA8, SDC4,
ARGLU1, SCN4B, ICAM1, ABCA3, SELENBP1, CD93, TMEM198B, ZMAT1, FAM20A, FLRT3, ZFAND5, PPP1R13B, FHDC1, COL4A3, TLE2, SLC5A9, DENND3, THBD, HDAC7, SLC39A8, AHSA2P, NOTCH4, CLIC5, KDM6B, EPAS1,
ACE, RAI2, ADAMTS7P3, GSAP, ABI3BP, DUSP1, TPPP, KLF2, KLF10, EMP2, SACK1E, SUSD2, PTPN21, RCAN1, ARHGEF2, SUSD6, NPR1, LTBP4, ARHGEF15, PDZD2, CTSO, ECM2, KDM5D, CHKB, RP11-949J7.8,
VASH1, ADH1B, GABARAPL1, MGAT3, PLXNA2, SGMS2, NEIL1, CITED2, IL4R, CAPN3, AQP1, TUBGCP6, ATP2C2, TMEM125, RNF145, ZNF10, RAPGEF3, VEGFD, SIK1, SIRT1, UBA7, TIMP3, PRELP, HSPA12B, DRAM1,
LRIG1, MEGF6, MEF2A, ARAP3, ROBO4, AGR3, APBB3, RNF146, C3, SLC34A2, ZDHHC11B, JUND, TBX4, ADARB1, CD302, MFSD2A, GOLGA8B, MZF1, MMP28, GATA6, CD83, GARIN4, TAMALIN, LDLR, ADGRF5,
SCNN1B, CDH5, ELAPOR2, ZNF331, SLC46A2, HEYL, FHIP1B, CLEC7A, ITM2B, MAFB, CYP2B7P, CDH23, RGCC, SPRY4, HNRNPH1, RASGRF1, SH3BP5, C2, RGL1, SRF, FMO2, USP54, SEMA4A, CASZ1, EPB41L5,
HSPB8, DNAAF9, SPARCL1, RTKN2, CXCL2, MMP19, SRRM2, IQSEC1, TMEM63B, CAT, LMO7, DPT, MMRN2, PLXND1, AQP4, LMNTD2, DUSP8, SLFN11, GPD1L, SOX7, DUSP6, ARHGAP31, NBEAL2, IGSF10, FGD5,
AHCYL2, MYADM, GRAMD2A, ACSS1, STAT3, RBPMS, TNFRSF14, LENG8, PELI1, PID1, STIMATE-MUSTN1, TSPAN12, AGER, HSD17B6, APOLD1, RP5-966M1.6, PPP1R15B, GAS7, NHSL1, SLC25A27, SIGLEC1, RASIP1, ABCA10, RGL3, CLDN18
